Organism: Mus musculus
Source: MSigDB 2026.2.Mm, Mammalian Phenotype Ontology

Members (59):
- 1600014C10Rik (RIKEN cDNA 1600014C10 gene)
- Acbd5 (acyl-Coenzyme A binding domain containing 5)
- Agtpbp1 (ATP/GTP binding protein 1)
- Als2 (alsin Rho guanine nucleotide exchange factor)
- Ank3 (ankyrin 3, epithelial)
- Arcn1 (archain 1)
- Arsg (arylsulfatase G)
- Atf2 (activating transcription factor 2)
- Atp2b2 (ATPase, Ca++ transporting, plasma membrane 2)
- Atxn1 (ataxin 1)
- Atxn3 (ataxin 3)
- B4galt2 (UDP-Gal:betaGlcNAc beta 1,4- galactosyltransferase, polypeptide 2)
- Bmi1 (Bmi1 proto-oncogene, polycomb ring finger)
- Cacna2d2 (calcium channel, voltage-dependent, alpha 2/delta subunit 2)
- Cadps2 (Ca2+-dependent activator protein for secretion 2)
- Camk4 (calcium/calmodulin-dependent protein kinase IV)
- Cers1 (ceramide synthase 1)
- Crybb2 (crystallin, beta B2)
- Ebf2 (early B cell factor 2)
- Egfr (epidermal growth factor receptor)
- Erbb3 (erb-b2 receptor tyrosine kinase 3)
- Fmr1 (fragile X messenger ribonucleoprotein 1)
- Fzd4 (frizzled class receptor 4)
- Golga2 (golgin A2)
- Grid2 (glutamate receptor, ionotropic, delta 2)
- Herc1 (HECT and RLD domain containing E3 ubiquitin protein ligase family member 1)
- Immt (inner membrane protein, mitochondrial)
- Ireb2 (iron responsive element binding protein 2)
- Kcnj6 (potassium inwardly-rectifying channel, subfamily J, member 6)
- Kl (klotho)
- Lyst (lysosomal trafficking regulator)
- Morc2a (microrchidia 2A)
- Naglu (alpha-N-acetylglucosaminidase (Sanfilippo disease IIIB))
- Npc1 (NPC intracellular cholesterol transporter 1)
- Npc2 (NPC intracellular cholesterol transporter 2)
- Pfdn5 (prefoldin 5)
- Phyh (phytanoyl-CoA hydroxylase)
- Phyhipl (phytanoyl-CoA hydroxylase interacting protein-like)
- Pi4k2a (phosphatidylinositol 4-kinase type 2 alpha)
- Pianp (PILR alpha associated neural protein)
- Prnp (prion protein)
- Psap (prosaposin)
- Pura (purine rich element binding protein A)
- Reln (reelin)
- Rora (RAR-related orphan receptor alpha)
- Rreb1 (ras responsive element binding protein 1)
- Scn8a (sodium channel, voltage-gated, type VIII, alpha)
- Scyl1 (SCY1-like 1 (S. cerevisiae))
- Skor2 (SKI family transcriptional corepressor 2)
- Slc9a6 (solute carrier family 9 (sodium/hydrogen exchanger), member 6)
- Sumf1 (sulfatase modifying factor 1)
- Thrb (thyroid hormone receptor beta)
- Trim2 (tripartite motif-containing 2)
- Trpc3 (transient receptor potential cation channel, subfamily C, member 3)
- Twnk (twinkle mtDNA helicase)
- Vim (vimentin)
- Wdr81 (WD repeat domain 81)
- Zfp212 (Zinc finger protein 212)
- Zfp423 (zinc finger protein 423)

Gene list: MP_ABNORMAL_PURKINJE_CELL_NUMBER
different from average number of neuronal cells that are located in the interface of the molecular and granular layers of the cerebellar cortex
Exact source: MP:0000878
